Organism: Homo sapiens
Source: DisGeNET, all sources
Class: Disease or Syndrome

Score 0.3 or more (8):
MBP, MOG, IGF1, MAT1A, PMP22, PRRX1, TP53, SIRT1

Score 0.1 to 0.3 (9):
PLP1, CXCR2, QKI, ENTPD1, NKX2-2, S100B, MRS2, CCR2, AQP4

Score below 0.1, mostly text-mined (139):
TNF ABCD1 HLA-DRB1 MTR IL7R LMNB1 MIR219A1 CD59 IL10 IL17A LGALS3 PPARG KLK6 CCL5 CXCL12 SPP1 TRBV20OR9-2 CXCR4 CST7 KL IL23A ARSA BDNF BMP7 BMPR2
C3AR1 CBS CD1C CD1D CD34 CDK5 CISH CCR5 CMKLR1 CNP CRYAB CTSB GPR183 EGFR EPHB2 EPO ESR2 FGFR1 GPC5 FN1 GALC GFAP GJB1 GPR17 GPR37
CXCL1 NRG1 HLA-DPA1 HLA-DPB1 HOXB4 HPRT1 ICAM1 IRF8 IFNB1 IFNG IGFBP2 IL1B IL2 IL4 IL6 IL11 CXCL10 ITGA4 ANOS1 MXD1 MAG MAP3K5 MET MPZ NEFM
NEFL NGF NOTCH1 NOTCH4 OMG CDK18 PML PPARD MAPK1 PROX1 PTHLH PTPN6 PTPN11 RAD23B REN CCL2 SLC16A1 SMARCA1 SNCA SOD2 SOX2 MAP3K7 PRDX2 TNFRSF1A TYROBP
CCDC6 MAD1L1 NR0B2 TRPA1 MSC ABCG2 PIEZO1 FIG4 AKT3 TOB1 NDRG1 MERTK ATF6 MYT1L NFASC PRDX5 IL17B RASL12 DLL4 ATF7IP ACKR3 PDXP RTN4 GJC2 PRX
GAS5 SEMA4A HAVCR2 LINGO1 OPALIN FCRL3 LRRK2 RBM45 DOCK11 PRICKLE1 IL23R MIR146A PIM3 TST1

Disease: Demyelinating Diseases
UMLS: C0011303
